Transcription factor: Kmt2a (lysine (K)-specific methyltransferase 2A)
Species: Mus musculus
Database: TransmiR v3, literature

Activated microRNAs (6):
- mmu-mir-23a: PMID 24824656
- mmu-mir-23b: PMID 24824656
- mmu-mir-24-1: feedback loop; PMID 24824656
- mmu-mir-24-2: feedback loop; PMID 24824656
- mmu-mir-27a: feedback loop; PMID 24824656
- mmu-mir-27b: feedback loop; PMID 24824656
